Gene set: Horsepox virus HSPV185 (Interferon gamma receptor IFNGR1)
Species: Homo sapiens
Database: Enrichr library Virus-Host PPI P-HIPSTer 2020
Set type: human proteins that interact, or are predicted to interact, with a virus or viral protein
Resource: http://phipster.org/

Genes (56):
SRC VCAM1 VARS1 KIT EP300 F3 PFAS BAG3 ALPK3 SUMO1 ELAVL1 CD200R1 APP SRPK2 SMAD3 STAT3 SQSTM1 DSCAM FN1 CRLF2 MSN STAT1 RAD23B TRIM28 LILRB2
UBD EPHA6 ARHGEF4 ESR1 CD8A ATM MPZL1 LILRB1 SUMO2 IFNG ITGA4 ARRB2 B2M DIAPH1 KAZALD1 EGFR EZR VSIG4 KIR3DS1 PTPRU PALLD FLNC TTN TUBB FASLG
UBC TARS1 BRCA1 GRB2 PSMD4 NPM1
